GO term: NAD+-histone H2BS6 serine ADP-ribosyltransferase activity
Species: Canis lupus familiaris
Database: Gene Ontology annotations
Description: Catalysis of the transfer of ADP-ribose groups to the serine-6 or an equivalent residue of the N-terminal tail of histone H2B.
Identifier: GO:0140816
Synonyms: NAD+-histone H2B-S6 serine ADP-ribosyltransferase activity; NAD+-histone-serine ADP-ribosyltransferase activity (H2B-S6 specific)
Parent terms: is a NAD+-protein-serine ADP-ribosyltransferase activity
Aspect: molecular function
Evidence codes: IEA electronic annotation

Genes annotated directly (1):
- PARP1 (poly(ADP-ribose) polymerase 1): enables, IEA
